gga-miR-1388a-5p
Gallus gallus, miRDB v6.0

Method: targets predicted by MirTarget, scored from 50 to 100; a score above 80 is most likely real

Predicted targets, score 80 to 90 (16):
- ABCC13 (ATP-binding cassette, sub-family C (CFTR/MRP), member 13)
- AGAP1 (ArfGAP with GTPase domain, ankyrin repeat and PH domain 1)
- ARFGAP3 (ADP ribosylation factor GTPase activating protein 3)
- C2H9ORF30 (chromosome 2 open reading frame, human C9orf30)
- CDK6 (cyclin dependent kinase 6)
- ENTPD2L (ectonucleoside triphosphate diphosphohydrolase 2 like)
- LUZP2 (leucine zipper protein 2)
- MICALL1 (MICAL like 1)
- MITD1 (microtubule interacting and trafficking domain containing 1)
- MYO5A (myosin VA)
- MYO5C (myosin VC)
- RAB11AL (RAB11A like member RAS oncogene family)
- RAD51 (RAD51 recombinase)
- SRSF2 (serine and arginine rich splicing factor 2)
- TP73 (tumor protein p73)
- USP9 (ubiquitin specific peptidase 9)

Predicted targets, score 90 to 100 (7):
ANKIB1 ATXN7 B3GALT6 CDC25A DOCK9 SESN1 ZFPM2

Transcript models since retired from RefSeq, score 80 or more (28):
- XM_004947639
- XM_004947640
- XM_004947641
- XM_015279813
- XM_015279855
- XM_015279856
- XM_015279857
- XM_015279858
- XM_015279859
- XM_015279860
- XM_015279862
- XM_015280667
- XM_015281061
- XM_015284554
- XM_015284758
- XM_015285305
- XM_015286512
- XM_015286513
- XM_015287945
- XM_015290461
- XM_015290471
- XM_015290641
- XM_015291971
- XM_015293293
- XM_015295378
- XM_015297496
- XM_414415
- XM_417690
